ZNF35 (zinc finger protein 35)
Homo sapiens, ChEA3 tissue library, fibroblast

Content: genes co-expressed with the factor in samples of this tissue

Co-expressed genes (300):
RP11-373N22.4 ELOCP30 SPDEF RP11-184B22.2 GSTM2P1 AC005154.8 BMP3 KRT18P35 RP11-326I11.1 RP11-166O4.4 PTPN20CP RP11-170L3.4 ANP32CP IRX6 GFM1 CH17-260O16.1 SPATA1 MICOS10P2 FAM204BP MTCO3P7 RP11-278L15.4 NIFKP9 RP1-196A12.1 AC069282.6 RP1-37M3.8
ABC8-43014700C16.1 HMGB1P24 IL17C RPL5P4 RP1-169K13.3 AC005779.2 NDUFB4P8 ZNF322P1 CLEC20A RP11-420K14.6 PAPOLG UPRT AL356053.1 AC074338.4 GOLGA8UP CTC-412M14.5 STAT4 HELQ BRI3BPP1 ZBTB43 PARG CNNM1 RP11-616K22.1 RP11-252I14.2 AC011998.2
CISD1P1 TBC1D24 C11orf52 GTF2IP23 AC006539.3 RP11-629O1.4 RP11-134G8.6 ZNF407 C8orf89 MED13P1 RP11-525G12.1 PDIK1L AP000619.5 RPLP1P13 GEMIN2P2 NCOA2 RP11-681H10.1 AC005539.2 RP11-126F18.2 MTCO3P15 SSX13P ADCK1 ALDH8A1 DUTP7 RP11-212P7.1
PDS5B CTC-308K20.4 RP11-33B1.1 RP11-343H5.4 CDK15 TESK2 RRN3P1 RP1-315G1.1 MTCO3P21 RP11-6B19.3 ADIPOR1P2 CIMAP3 PGGT1B PMS2P4 RP4-744I24.4 PTP4A1P1 MTND4P25 MTND4P9 CCDC157 MT1DP RP11-369K16.1 MAP1LC3BP1 OR7E24 PHYH SOX4
AC016727.3 AP004290.1 TRAPPC2 WWOX IQCF3 RP11-15E18.5 ZFP2 RP4-630J13.1 RP4-733B9.1 RP11-99A14.1 MED23 CD5L BZW2 ZIC4 COG3 NSUN4 RP11-72B4.2 LINC01556 YTHDC2 BTN3A3 SEC14L5 ZNF34 CENPC ZNF141 SP3
RP11-689J19.1 RSPRY1 RP1-303A1.1 RP11-756A22.7 RP11-161H23.10 CXCL17 ZNF844 MSANTD4 NGLY1 AIRE RNF217 APOC1P1 SP140L SYCP2 RPL30P12 TAF1A RP11-401L13.4 PUS7L TPCN2 ARB2A ANGPTL7 SLC39A10 C5 LRRC49 MPEG1
EIF2S3 SLC15A2 ZBED5 ZNF101P1 MARCHF7 TIGIT TTC21A CNN2P6 ERGIC2 RSPH1 SMU1 AANAT REST BCLAF1 FTH1P22 KLF17 CCDC102B TRIM45 NCCRP1 SOCS5P5 ZDHHC13 ZNF410 CYP17A1 RP1-34B20.4 AC007394.3
SDR42E1 AC129778.2 EPM2A CCL22 MRPL42 RPL32P29 RBM48 OR4F13P INTS4P1 RP11-383J24.2 DRAM2 RPL26P35 TASL RP11-654E17.2 MGAT4EP CTA-714B7.4 NDUFV2 XPO4 POLR2MP1 OSBPL11 GNGT1 FOXI3 ASB4 TSNAX NLRP11
OR7E35P RP11-497H16.7 RP11-872D17.8 RP11-78E6.1 ERCC6L2 PRMT8 WNT9B SDHAF3 PES1P2 CYRIB PCID2 RP11-157L3.11 RP11-19N8.2 NUP35 AC063976.7 TRMT5 PIAS1 RNF182 TINF2 RPAP3 TTBK2 BUB3P1 ZKSCAN5 TXNP1 SLC71A3P
GPBP1 BPIFC RP11-6L6.2 KRABD2 RPL17P2 CEP97 ARL2BPP2 HSF2 ST13P20 CTD-2370N5.3 NAF1 OTUD6A CTC-471F3.5 RAB39A RPL7L1P4 ASMT MTND6P24 CYP19A1 OVCH1 RSPH3 ANKRD10 CPSF4 ANKRD45 CYP39A1 SPDYE20P
BORCS7-ASMT ZNF335 ZNF766 PRKRA RPS4XP5 DUXAP9 UBE4A CTC-278L1.1 CD8A HOATZ DDX59 SUGT1 ABRAXAS1 EPPIN NUP58 PTCD3 TRERF1 DDX47 CYLC2 KCNJ13 SFMBT1 FAM163A DAPL1 SRSF3 SHPRH
SCN3B VSTM2A EDRF1 CYB5R4 TBX6 ESR2 ZNF599 MATN1 SLC17A4 RP11-465B22.3 C6orf141 CCDC13 MAB21L3 FSTL4 ABCC12 SMG1P5 DIPK2A ARK2N CTD-2062A1.2 COPS5 ARHGAP15 TRAPPC8 ATG7 OFD1P4Y FAUP2
